# torsion dystonia 6

Organism: Rattus norvegicus
Source: Alliance of Genome Resources disease annotations
Evidence codes: IEA electronic annotation

A generalized dystonia that is characterized by early-onset generalised dystonia typically involing the craniocervical region with spasmodic dysphonia that has material basis in autosomal dominant inheritance of heterozygous mutation in the THAP domain containing 1 gene (THAP1) on chromosome 8p11.

Associated genes (1):
- Thap1 (THAP domain containing 1): implicated via orthology, IEA based on THAP1 (Hsa), Thap1 (Mmu)

Identifier: DOID:0090039
Synonyms: DYT6; THAP1-RELATED DISORDER; Torsion dystonia adult onset mixed type
Parent terms: is a autosomal dominant disease; is a Dystonia Musculorum Deformans
